Organism: Xenopus tropicalis
Source: Alliance of Genome Resources disease annotations
Evidence codes: IEA electronic annotation

Associated genes (1):
- wfs1: implicated via orthology, IEA based on WFS1 (Hsa)

Disease: autosomal dominant Wolfram syndrome
A Wolfram syndrome that is characterized by congenital progressive hearing impairment, diabetes mellitus, and optic atrophy and that has material basis in autosomal dominant inheritance of a heterozygous mutation in the WFS1 gene on chromosome 4p16.
Identifier: DOID:0080584
Synonyms: progressive hearing loss with optic atrophy and/or impaired glucose regulation; WFSL; Wolfram-like disorder; WOLFRAM-LIKE SYNDROME; Wolfram-like syndrome, autosomal dominant
Parent terms: is a autosomal dominant disease; is a Wolfram syndrome
